Organism: Xenopus tropicalis
Source: Gene Ontology annotations
Aspect: molecular function
Evidence codes: IBA biological aspect of ancestor; IEA electronic annotation

Genes annotated directly (4):
- cdkn1a: enables, IEA
- cdkn1b: enables, IEA; IBA
- cdknx: enables, IEA
- hexim1 (hexamethylene bis-acetamide inducible 1): enables, IEA; IBA

Genes annotated directly: enables, IBA (6):
- ankrd42 (ankyrin repeat domain 42)
- asb8 (ankyrin repeat and SOCS box containing 8)
- cdkn2b
- cdkn2c
- cdkn2d
- LOC100488442 (ankyrin repeat domain-containing protein 63)

GO term: cyclin-dependent protein serine/threonine kinase inhibitor activity
Binds to and stops, prevents or reduces the activity of a cyclin-dependent protein serine/threonine kinase.
Identifier: GO:0004861
Synonyms: cyclin dependent protein kinase inhibitor activity
Parent terms: is a cyclin-dependent protein serine/threonine kinase regulator activity; is a protein serine/threonine kinase inhibitor activity
